Organism: Rattus norvegicus
Source: Alliance of Genome Resources disease annotations
Evidence codes: IEA electronic annotation

Associated genes (1):
- Odaph (odontogenesis associated phosphoprotein): implicated via orthology, IEA based on ODAPH (Hsa)

Disease: amelogenesis imperfecta hypomaturation type 2A4
An amelogenesis imperfecta caused by homozygous mutation in the C4ORF26 gene on chromosome 4q21.
Identifier: DOID:0110062
Synonyms: AI2A4; amelogenesis imperfecta, hypomaturation type IIA4; amelogenesis imperfecta type IIA4
Parent terms: is a autosomal recessive disease; is a Amelogenesis Imperfecta Hypomaturation Type
